embryonic/larval ensheathing glial cell
Drosophila melanogaster, Alliance of Genome Resources curated wild-type expression

Ensheathing glial cell of the larva. There are approximately 112 of these cells in the third instar central nervous system (Pogodalla et al., 2021). Some of these cells are polyploid, but others can undergo cell division during the pupal stage to generate adult glia (Kato et al., 2020).

Identifier: FBbt:00047837
Synonyms: embryonic/larval ensheathing neuropil associated glial cell; L-EG; larval pEG; larval primary ensheathing glia
Parent terms: is a ensheathing glial cell; is a larval neuropil glial cell
Child terms with annotated genes: larval brain ensheathing glial cell (1); larval VNC ensheathing glial cell (74)

Genes expressed here (3):
- nrv2 (nervana 2): (third instar larval stage, in situ reporter) PMID:29138279; (third instar larval stage, in situ reporter) PMID:30158546
- rumpel (rumpel): (larval stage, in situ reporter) PMID:28133822; (embryonic stage, in situ reporter) PMID:28133822
- shop (shopper): (third instar larval stage, in situ reporter) PMID:30158546

Further genes annotated to more specific terms (75):
CG6126, Mnt, nemy, knrl, zfh1, Sulf1, nebu, CG31145, MFS3, CG5149, GlcAT-P, vir-1, slim, AhcyL1, mfas, CenB1A, D, CG45075, Hsp27, CG11902, aos, NetA, CG11426, Mes2, Tsp42Ee,
rau, wry, CG4829, jus, CG32354, CG30116, NimC4, CG15117, Mmp1, nerfin-1, mab-21, Tsp2A, fkh, CG6044, DIP-alpha, Lpin, CG6225, HGTX, pod1, hebe, sog, wrapper, Stam, Gabat, DIP-gamma,
Ptp4E, gcm, dbo, CG13248, nvy, shep, drl, Got1, Ect3, CG18417, ringer, sim, Octbeta1R, slp2, TP53INP, CG10359, CASK, hid, Cad74A, gb, Gdi, Pvf3, Kr-h1, l(1)sc, Jhbp1
